ACVR1B
Homo sapiens, Harmonizome dataset Pathway Commons Protein-Protein Interactions

activin A receptor, type IB. This gene encodes an activin A type IB receptor. Activins are dimeric growth and differentiation factors which belong to the transforming growth factor-beta (TGF-beta) superfamily of structurally related signaling proteins. Activins signal through a heteromeric complex of receptor serine kinases which include at least two type I and two type II receptors. This protein is a type I receptor which is essential for signaling. Mutations in this gene are associated with pituitary tumors. Alternate splicing results in multiple transcript variants.[provided by RefSeq, Jun 2010] (NCBI Entrez Gene Database, 91)

Link: http://www.ncbi.nlm.nih.gov/gene/91
Set type: interacting protein
Association: protein-protein associations from low-throughput or high-throughput protein-protein interaction data
Measurement: association by data aggregation

Genes (217):
LEFTY2, PRKAB2, HSP90AB1, HIPK1, SHC1, CDK1, BMP2K, CFC1, TANK, EPHB4, CCNH, ATAD3B, PRKAA1, MNAT1, TNFRSF14, DCTPP1, CAMKK2, CSNK1G3, TTN, TESK2, CSNK1A1, MARK2, DCK, RPS6KA2, PKMYT1,
EIF2AK4, TGFBRAP1, CAMK2D, GRAMD1A, INHBC, NEDD4L, TNIK, PTK2B, IGSF1, NTRK1, ANP32A, NLK, SNX2, SLK, GAK, CSK, MAP3K11, TNK1, SACK1A, ALPK3, PRKD2, BMPR2, CSNK2A1, PRKACB, SMAD9,
LEFTY1, MLLT1, AZI2, CDK5, CSNK2A2, PRKCQ, SEC16A, ARAF, CAMK2B, PRKCA, SYK, JAK2, ANAPC5, ABL2, ACVR1C, ACOX3, PDHA1, ATF2, FKBP1A, SPEG, MAP4K2, CDK2, NEK11, SMAD3, SRC,
RPS6KA1, CSNK1D, BRD3, PAK4, ADCK1, GDF11, CLK1, TMX1, EIF3J, FRYL, HRNR, PEG10, ACVR2A, INHBB, NCK2, NQO2, ELAVL1, AP2M1, FGFR1, CDK12, TUBA1B, SMAD1, MAPK14, ATP5F1A, MAP3K2,
TAOK1, MAP4K5, WEE1, GAPVD1, ATP5F1C, ANAPC7, TYK2, COQ8A, MAP3K3, ADAM28, MELK, DOK1, MAP3K7CL, SMAD6, XIAP, PKN1, ACVR1, MAPK9, SNX1, MAP3K4, PDE4A, TGFBR1, STK16, BMPR1A, RIPK2,
SMAD2, TEC, PRKCD, LSM14A, GFPT1, AURKA, CRIPTO, MAPK3, MAPK6, PKN3, EPHB1, CSNK2B, SIK3, ATP5F1B, RXRA, HCK, CSNK1E, CDK9, FYN, ANXA2, MARK3, NODAL, EIF2AK1, BRAF, SMURF1,
OS9, RPS6KA3, CAMK2G, BTK, SMAD7, SRRM2, FER, DDR1, LYN, NRAS, TBKBP1, GSK3A, GSK3B, G3BP1, MAP2K2, C2CD5, TBK1, ULK3, AP2B1, LIMK2, NEK9, ADK, BAMBI, PRKCB, TSC22D1,
ACTN4, ACTB, PTPN18, INHBA, CDK7, BAG6, TDP2, AP2A1, EPHB2, TAOK3, RRAS, LIMK1, PRKDC, JAK1, AURKB, AAK1, MARK4, INPPL1, TNK2, SSB, HSP90AA1, SIK2, YES1, ACVR2B, UBC,
DOK2, MAP3K7, PTK2, KIT, ALDOA, PLK4, DYRK1A, PDPK1, PRKAB1, SMAD4, CER1, HRAS, PIP4K2C, TMEM94, MAPK1, CAD, AFF4
